Organism: Homo sapiens
Source: Gene Ontology annotations
Aspect: cellular component
Evidence codes: EXP inferred from experiment; IBA biological aspect of ancestor; IDA direct assay; IEA electronic annotation; IMP mutant phenotype; ISS sequence or structural similarity; NAS non-traceable author statement; TAS traceable author statement

Genes annotated directly (106):
- MTMR4 (myotubularin related protein 4): located in, IDA PMID:29962048; IEA
- ANXA8 (annexin A8): located in, IDA PMID:18923148
- TSPAN15 (tetraspanin 15): located in, EXP PMID:26686862; IEA
- CDC50A (cell division cycle 50 P4-ATPase accessory subunit A): located in, IDA PMID:26567335
- LAMTOR5 (late endosomal/lysosomal adaptor, MAPK and MTOR activator 5): located in, NAS PMID:20381137
- VTI1B (vesicle transport through interaction with t-SNAREs 1B): is active in, IDA PMID:21388490; IBA | located in, IDA PMID:18033301; IDA PMID:23217709; IEA
- SLC30A3 (solute carrier family 30 member 3): located in, EXP PMID:17349999; IEA
- VPS33B: located in, EXP PMID:15052268; IEA
- ANXA6 (annexin A6): located in, IDA PMID:23360953
- HLA-DMA (major histocompatibility complex, class II, DM alpha): is active in, IBA | located in, IDA PMID:9075930; IEA
- SPPL2A (signal peptide peptidase like 2A): located in, EXP PMID:16829952; IEA
- PIP4P1 (phosphatidylinositol-4,5-bisphosphate 4-phosphatase 1): is active in, IBA | located in, IDA PMID:16365287; TAS; IEA
- CDIP1 (cell death inducing p53 target 1): located in, EXP PMID:27582497; IEA
- LAMTOR2 (late endosomal/lysosomal adaptor, MAPK and MTOR activator 2): located in, NAS PMID:20381137; ISS; IEA
- VPS13C (vacuolar protein sorting 13 homolog C): located in, EXP PMID:30093493; IEA
- ANXA2 (annexin A2): located in, IDA PMID:23360953
- VAMP8 (vesicle associated membrane protein 8): located in, IDA PMID:23217709; EXP PMID:25648148; IEA
- MYOF (myoferlin): located in, IDA PMID:26707827; IEA
- LAMTOR3 (late endosomal/lysosomal adaptor, MAPK and MTOR activator 3): located in, NAS PMID:20381137; ISS; IEA
- CLCN4 (Cl-/H+ antiporter 4): located in, EXP PMID:28972156; IEA
- SNF8 (SNF8 subunit of ESCRT-II): located in, IDA (part of perinuclear region of cytoplasm) PMID:17010938; IEA
- SPAAR (small regulatory polypeptide of amino acid response): located in, IDA PMID:28024296; IEA
- PLEKHM1 (pleckstrin homology and RUN domain containing M1): located in, EXP PMID:28325809; IEA
- LITAF (lipopolysaccharide induced TNF factor): located in, EXP PMID:27582497; IEA
- GPR65 (G protein-coupled receptor 65): is active in, IDA PMID:20855608 | located in, EXP PMID:37722051; IEA
- LAPTM4B (lysosomal protein transmembrane 4 beta): located in, IDA PMID:21224396; IDA PMID:22096579; IDA PMID:25588945; IEA
- STOML1 (stomatin like 1): located in, EXP PMID:19696025; IEA
- SLC31A2 (solute carrier family 31 member 2): located in, IDA PMID:17617060; IEA
- ATP13A3 (ATPase 13A3): is active in, IBA | located in, IDA PMID:29505581; IEA
- RAB7B (RAB7B, member RAS oncogene family): located in, TAS
- TMEM163 (transmembrane protein 163): located in, EXP PMID:25130899; IEA
- HLA-DMB (major histocompatibility complex, class II, DM beta): is active in, IBA | located in, IDA PMID:9075930; IEA
- VPS39 (VPS39 subunit of HOPS complex): located in, EXP PMID:11448994; IDA PMID:23167963; IEA
- TPCN2 (two pore segment channel 2): located in, EXP PMID:32167471; IEA
- SLC9A9 (solute carrier family 9 member A9): located in, EXP PMID:15522866; TAS; IEA
- CLCN3 (Cl-/H+ antiporter 3): located in, EXP PMID:12471024; IEA
- RILP (Rab interacting lysosomal protein): located in, EXP PMID:11179213; EXP PMID:12944476; IEA
- PIKFYVE (phosphoinositide kinase, FYVE-type zinc finger containing): located in, EXP PMID:11706043; TAS; IEA
- SLC39A14 (solute carrier family 39 member 14): located in, IDA PMID:27703010; IEA
- SNX14 (sorting nexin 14): located in, EXP PMID:25848753; IEA
- HLA-DRB4 (major histocompatibility complex, class II, DR beta 4): is active in, IBA | located in, IDA PMID:18305173; IDA PMID:19117940; IEA
- ARL8B (ARF like GTPase 8B): located in, EXP PMID:16537643; IEA
- IFITM3 (interferon induced transmembrane protein 3): located in, EXP PMID:22046135; IEA
- ABCA3 (ATP binding cassette subfamily A member 3): located in, EXP PMID:27177387; IEA
- ATP10B (ATPase phospholipid transporting 10B (putative)): located in, EXP PMID:25947375; IDA PMID:26567335; EXP PMID:32172343; IEA
- ATP13A4 (ATPase 13A4): is active in, IBA | located in, ISS; IEA
- KCNK6 (potassium two pore domain channel subfamily K member 6): located in, EXP PMID:28381826; ISS; IEA
- SLC29A3 (solute carrier family 29 member 3): located in, IDA PMID:15701636; IEA
- PSEN2 (presenilin 2): located in, EXP PMID:27293189; IEA
- HLA-DRB5 (major histocompatibility complex, class II, DR beta 5): is active in, IBA | located in, IDA PMID:18305173; IEA
- SCARB2 (scavenger receptor class B member 2): located in, TAS PMID:12356916
- SLC11A2 (solute carrier family 11 member 2): located in, IDA PMID:10751401; EXP PMID:12475959; IEA
- VOPP1 (VOPP1 WW domain binding protein): located in, EXP PMID:30285739; IEA
- NOTCH1 (notch receptor 1): located in, EXP PMID:22778262; IEA
- MCOLN3 (mucolipin TRP cation channel 3): located in, EXP PMID:19497048; EXP PMID:19522758; IEA
- VPS18 (VPS18 core subunit of CORVET and HOPS complexes): located in, EXP PMID:11382755; IEA
- VPS41 (VPS41 subunit of HOPS complex): located in, IDA PMID:23167963; EXP PMID:23322049; EXP PMID:33422265; IEA
- LAMTOR4 (late endosomal/lysosomal adaptor, MAPK and MTOR activator 4): located in, NAS PMID:20381137
- SLC38A9 (solute carrier family 38 member 9): located in, EXP PMID:25561175; IEA
- YIPF2 (Yip1 domain family member 2): located in, EXP PMID:27999994; IEA
- HLA-DRB3 (major histocompatibility complex, class II, DR beta 3): is active in, IBA | located in, IDA PMID:18305173; IEA
- MAPKAP1 (MAPK associated protein 1): located in, EXP PMID:28143890; IEA
- LAMP2 (lysosome associated membrane protein 2): is active in, IBA | located in, IDA PMID:21896273; IEA
- RAB7A (RAB7A, member RAS oncogene family): located in, EXP PMID:12944476; EXP PMID:14617358; EXP PMID:16176980; EXP PMID:20028791; 3 more
- STARD3NL (STARD3 N-terminal like): is active in, IBA | located in, IDA PMID:24105263; EXP PMID:29858488; IEA
- MCOLN2 (mucolipin TRP cation channel 2): located in, EXP PMID:17662026; IEA
- UBXN6 (UBX domain protein 6): located in, IDA PMID:21822278; IEA
- FIG4 (FIG4 phosphoinositide 5-phosphatase): located in, TAS
- ZMPSTE24 (zinc metallopeptidase STE24): located in, EXP PMID:35283811; IEA
- LAPTM4A (lysosomal protein transmembrane 4 alpha): located in, IDA PMID:22096579
- TMEM9 (transmembrane protein 9): located in, EXP PMID:12359240; EXP PMID:30374053; IEA
- MARCHF1 (membrane associated ring-CH-type finger 1): is active in, IBA | located in, IDA PMID:19117940; IEA
- ATP9A (ATPase phospholipid transporting 9A): located in, EXP PMID:36604604; IEA
- MCOLN1 (mucolipin TRP cation channel 1): located in, EXP PMID:15178326; EXP PMID:21224396; IEA
- WDR81 (WD repeat domain 81): located in, IDA PMID:26783301; IDA PMID:27126989; IDA PMID:28404643; IEA
- HLA-DRB1 (major histocompatibility complex, class II, DR beta 1): is active in, IBA | located in, IDA PMID:18305173; IDA PMID:9075930; IEA
- VPS11 (VPS11 core subunit of CORVET and HOPS complexes): located in, EXP PMID:11382755; EXP PMID:21148287; IEA
- PLD3 (phospholipase D family member 3): located in, IDA PMID:29386126; IEA
- VAMP7 (vesicle associated membrane protein 7): located in, IEA; ISS PMID:10459012
- RMC1 (regulator of MON1-CCZ1): is active in, IBA | located in, IDA PMID:29038162; IEA
- MR1 (major histocompatibility complex, class I-related): located in, EXP PMID:18068122; IDA PMID:27043408; IEA
- LAMTOR1 (late endosomal/lysosomal adaptor, MAPK and MTOR activator 1): located in, NAS PMID:20381137; EXP PMID:20544018; IEA; ISS
- ATP13A2 (ATPase cation transporting 13A2): is active in, IBA | located in, EXP PMID:24603074; EXP PMID:25392495; EXP PMID:26134396; IDA PMID:29505581; 1 more
- WDR91 (WD repeat domain 91): is active in, IBA | located in, IDA PMID:26783301; IDA PMID:28404643; IEA
- ENTREP1 (endosomal transmembrane epsin interactor 1): located in, IDA PMID:34927784; IEA
- SLC9A6 (solute carrier family 9 member A6): located in, IMP PMID:35198730; IEA
- PIP4P2 (phosphatidylinositol-4,5-bisphosphate 4-phosphatase 2): is active in, IBA | located in, IDA PMID:16365287; IEA
- IFITM2 (interferon induced transmembrane protein 2): located in, IDA PMID:26354436; IEA
- TSG101 (tumor susceptibility 101): located in, EXP PMID:11916981; EXP PMID:17229889; IEA
- ELAPOR1 (endosome-lysosome associated apoptosis and autophagy regulator 1): located in, EXP PMID:21072319; IEA
- TMEM106B (transmembrane protein 106B): located in, EXP PMID:22511793; EXP PMID:23136129; EXP PMID:25066864; IEA
- CHMP4B (charged multivesicular body protein 4B): located in, EXP PMID:15511219; IEA
- CD63 (CD63 molecule): located in, EXP PMID:10793155; IDA PMID:23632027; IEA
- YIPF1 (Yip1 domain family member 1): located in, EXP PMID:27999994; IEA
- ATG9A (autophagy related 9A): located in, EXP PMID:16940348; EXP PMID:20124090; EXP PMID:22456507; EXP PMID:32513819; 2 more
- VAC14 (VAC14 component of PIKFYVE complex): located in, TAS
- LAMP1 (lysosome associated membrane protein 1): is active in, IBA | located in, EXP PMID:16176980; IEA
- CLCN6 (Cl-/H+ antiporter 6): located in, EXP PMID:33217309; IEA
- STARD3 (StAR related lipid transfer domain containing 3): is active in, IBA | located in, EXP PMID:11053434; EXP PMID:16709157; IDA PMID:24105263; IDA PMID:28377464; 2 more
- SLC11A1 (solute carrier family 11 member 1): located in, TAS; ISS; IEA
- DYSF (dysferlin): located in, IDA PMID:26707827; IEA
- STX11 (syntaxin 11): located in, IDA PMID:10036234; IDA PMID:21388490; IEA
- VPS36 (vacuolar protein sorting 36 homolog): is active in, IBA | located in, IDA (part of perinuclear region of cytoplasm) PMID:17010938
- BAIAP3 (BAI1 associated protein 3): is active in, IBA | located in, IDA PMID:28626000; IEA
- NPC1 (NPC intracellular cholesterol transporter 1): located in, EXP PMID:12554680; IMP PMID:27378690; IEA
- HLA-DRA (major histocompatibility complex, class II, DR alpha): is active in, IBA | located in, IDA PMID:18305173; IDA PMID:19117940; IDA PMID:9075930; IEA

Genes annotated directly: located in, ISS; IEA (17):
- VPS4B (vacuolar protein sorting 4 homolog B)
- RNF13 (ring finger protein 13)
- CLN3 (CLN3 lysosomal/endosomal transmembrane protein, battenin)
- ABCA5 (ATP binding cassette subfamily A member 5)
- NTRK1 (neurotrophic receptor tyrosine kinase 1)
- SLC31A1 (solute carrier family 31 member 1)
- MREG (melanoregulin)
- VPS4A (vacuolar protein sorting 4 homolog A)
- SLC1A1 (solute carrier family 1 member 1)
- NSG1 (neuronal vesicle trafficking associated 1)
- CYB561A3 (cytochrome b561 family member A3)
- ABHD6 (abhydrolase domain containing 6, acylglycerol lipase)
- IRGM (immunity related GTPase M)
- ABCB6 (ATP binding cassette subfamily B member 6 (LAN blood group))
- NSG2 (neuronal vesicle trafficking associated 2)
- ARL8A (ARF like GTPase 8A)
- PLD1 (phospholipase D1)

Genes annotated directly: located in, IEA (33):
- ADAM30 (ADAM metallopeptidase domain 30)
- AP5M1 (adaptor related protein complex 5 subunit mu 1)
- AP5S1 (adaptor related protein complex 5 subunit sigma 1)
- CHMP1B (charged multivesicular body protein 1B)
- CHMP2A (charged multivesicular body protein 2A)
- CHMP2B (charged multivesicular body protein 2B)
- CHMP3 (charged multivesicular body protein 3)
- CHMP4A (charged multivesicular body protein 4A)
- CHMP4C (charged multivesicular body protein 4C)
- CHMP6 (charged multivesicular body protein 6)
- GALNTL5 (polypeptide N-acetylgalactosaminyltransferase like 5)
- MICALL1 (MICAL like 1)
- MITD1 (microtubule interacting and trafficking domain containing 1)
- MMD (monocyte to macrophage differentiation associated)
- MVB12A (multivesicular body subunit 12A)
- MVB12B (multivesicular body subunit 12B)
- OSBPL10 (oxysterol binding protein like 10)
- OSBPL11 (oxysterol binding protein like 11)
- OSBPL9 (oxysterol binding protein like 9)
- RAB39A (RAB39A, member RAS oncogene family)
- RHOB (ras homolog family member B)
- SLC30A4 (solute carrier family 30 member 4)
- SNX16 (sorting nexin 16)
- TICAM2 (TIR domain containing adaptor molecule 2)
- TMEM59 (transmembrane protein 59)
- VPS16 (VPS16 core subunit of CORVET and HOPS complexes)
- VPS28 (VPS28 subunit of ESCRT-I)
- VPS33A (VPS33A core subunit of CORVET and HOPS complexes)
- VPS37A (VPS37A subunit of ESCRT-I)
- VPS37B (VPS37B subunit of ESCRT-I)
- VPS37C (VPS37C subunit of ESCRT-I)
- VPS37D (VPS37D subunit of ESCRT-I)
- ZFYVE27 (zinc finger FYVE-type containing 27)

Genes annotated directly: is active in, IBA (14):
- HLA-DOA (major histocompatibility complex, class II, DO alpha)
- ATP13A5 (ATPase 13A5)
- HLA-DQB2 (major histocompatibility complex, class II, DQ beta 2)
- HLA-DPA1 (major histocompatibility complex, class II, DP alpha 1)
- HLA-DQA2 (major histocompatibility complex, class II, DQ alpha 2)
- HLA-DOB (major histocompatibility complex, class II, DO beta)
- B2M (beta-2-microglobulin)
- HLA-DQA1 (major histocompatibility complex, class II, DQ alpha 1)
- CD68 (CD68 molecule)
- HLA-DQB1 (major histocompatibility complex, class II, DQ beta 1)
- LAMP3 (lysosome associated membrane protein 3)
- LAMP5 (lysosome associated membrane protein 5)
- MARCHF8 (membrane associated ring-CH-type finger 8)
- HLA-DPB1 (major histocompatibility complex, class II, DP beta 1)

Complexes and other annotated entities (2):
- ATP10B (ATPase phospholipid transporting 10B (putative)): located in, EXP PMID:25947375; IDA PMID:26567335; EXP PMID:32172343; IEA
- Ragulator complex: located in, NAS PMID:20381137

Further genes annotated to more specific terms (14):
- SLC9A8 (solute carrier family 9 member A8)
- NDFIP2 (Nedd4 family interacting protein 2)
- LITAFD (LITAF domain containing)
- RAB27A (RAB27A, member RAS oncogene family)
- PMEL (premelanosome protein)
- CD300LG (CD300 molecule like family member g)
- GIMAP5 (GTPase, IMAP family member 5)
- CHMP7 (charged multivesicular body protein 7)
- RAB27B (RAB27B, member RAS oncogene family)
- SORL1 (sortilin related receptor 1)
- CHMP4BP1 (charged multivesicular body protein 4B pseudogene 1)
- CHMP5 (charged multivesicular body protein 5)
- HGS (hepatocyte growth factor-regulated tyrosine kinase substrate)
- CHMP1A (charged multivesicular body protein 1A)

GO term: late endosome membrane
The lipid bilayer surrounding a late endosome.
Identifier: GO:0031902
Parent terms: is a endosome membrane; part of late endosome
Child terms with annotated genes: multivesicular body membrane (29); cytoplasmic side of late endosome membrane (4)
